box H/ACA RNA 3'-end processing (GO:0000495)
Mus musculus, miEAA, GO Annotations indirect mature

microRNAs (20):
mmu-miR-105, mmu-miR-150-5p, mmu-miR-1896, mmu-miR-1971, mmu-miR-1981-5p, mmu-miR-291a-3p, mmu-miR-294-3p, mmu-miR-295-3p, mmu-miR-302a-3p, mmu-miR-302b-3p, mmu-miR-302d-3p, mmu-miR-3087-3p, mmu-miR-3110-5p, mmu-miR-329-3p, mmu-miR-3470b, mmu-miR-362-3p, mmu-miR-378a-3p, mmu-miR-434-3p, mmu-miR-5125, mmu-miR-5127
